Set: visual loss
Species: Homo sapiens
Database: Harmonizome dataset HPO Gene-Disease Associations
Description: Loss of visual acuity (implying that vision was better at a certain timepoint in live - otherwise the term is impaired vision or a subclass of that). (Human Phenotype Ontology, HP_0000572)
Link: http://compbio.charite.de/hpoweb/showterm?id=HP:0000572
Set type: phenotype
Association: gene-phenotype associations by mapping disease genes to disease phenotypes
Measurement: association by data aggregation

Genes (73):
PEX13, BCOR, ST3GAL5, RS1, DCN, MFN2, BTD, PPT1, CHM, LRP2, UCHL1, ABCA4, RP1L1, CLN3, VCAN, PROM1, RPE65, BEST1, TBC1D24, GUCY2D, AIPL1, TPP1, BRAF, RPGR, CA2,
COQ2, CFH, SRD5A3, HSD17B4, C1QTNF5, MFSD8, CLRN1, NOTCH3, TFG, NBAS, KCTD7, SPATA7, PGK1, CLN8, CLN5, ATXN7, SEMA4A, PCYT1A, SLC19A2, C19orf12, TCOF1, MERTK, PNPLA6, MYO7A, ABCD1,
CDHR1, NHS, TRPM1, TREX1, COL18A1, PDE6H, NEU1, PLA2G6, SOST, ZNF469, EPM2A, RPGRIP1, IFT140, CLN6, PRPS1, NHLRC1, PITPNM3, SLC52A2, POLG, TGFBI, TNFRSF11A, ABCC6, CTSD
